Organism: Caenorhabditis elegans
Source: Gene Ontology annotations
Aspect: biological process
Evidence codes: IBA biological aspect of ancestor; IMP mutant phenotype

Genes annotated directly (3):
- npp-2 (Nuclear pore complex protein Nup85): involved in, IMP (has input npp-5) PMID:22238360
- npp-10 (Nuclear pore complex protein Nup98): involved in, IMP (has input npp-5) PMID:22238360
- unc-83 (KASH domain-containing protein;Nuclear migration protein unc-83): involved in, IMP (has input klc-2) PMID:19605495

Genes annotated directly: involved in, IBA (12):
ifc-1, ifa-1, ifp-1, ifb-1, ifa-4, ifd-2, mua-6, ifd-1, ifc-2, ifa-3, ifb-2, lmn-1

Further genes annotated to more specific terms (2):
npp-1, npp-8

GO term: protein localization to nuclear envelope
A process in which a protein is transported to, or maintained at, a location within a nuclear envelope.
Identifier: GO:0090435
Synonyms: protein localization in nuclear envelope
Parent terms: is a protein localization to nucleus
Child terms with annotated genes: protein localization to nuclear inner membrane (2)
